# ATF4 (activating transcription factor 4) (part 2 of 2)

Organism: Homo sapiens
Source: GTRD 20.06
Method: at least one ChIP-seq meta-cluster of the factor in the promoter, -1000 to +100 bp from the transcription start site

Bound genes, continued:
GPM6A, GPM6B, GPN1, GPNMB, GPR137, GPR158, GPR180, GPRC6A, GPT2, GPX5, GRAMD2B, GRAP2, GREB1, GRID2, GRIK1-AS3, GRIP2, GRIPAP1, GRK3, GRK3-AS1, GRSF1, GSDMD, GSE1, GSK3A, GSS, GSTA4,
GSTO2, GTF2A1-AS1, GTF2I-AS1, GTF2IP1, GTF2IP4, GTF2IP9, GTF2IRD1P1, GTF2IRD2P1, GTF3C2, GTF3C2-AS2, GTPBP2, GTSF1, GUCD1, GULP1, GUSB, GYPA, GYPB, GYPE, GZF1, H2AC15, H2AC16, H2AZ1, H2AZ2, H2AZ2-DT, H2BC15,
H2BC16P, H2BC18, H3-3A, H4C13, H4C4, H4C5, H4C8, H4C9, HACD2, HACL2, HADHB, HAGHL, HAPSTR1, HARBI1, HARS1, HARS2, HAS2-AS1, HASPIN, HAT1, HAUS4, HAUS6, HAVCR1P2, HAVCR2, HAX1, HBP1,
HBS1L, HCFC1R1, HCG20, HCLS1, HDAC4, HDAC4-AS1, HDAC5, HDAC6, HDAC7, HDAC9, HDGF, HDGFL3, HDLBP, HECTD1, HECTD4, HEG1, HERPUD1, HES4, HHIP, HHIPL2, HIBCH, HINFP, HINT2, HIPK1, HIPK1-AS1,
HIRA, HK1, HK2, HK2-DT, HKDC1, HLCS-AS1, HLMR1, HMBOX1, HMBS, HMG20A, HMGA2-AS1, HMGB1, HMGB2, HMGB3P22, HMGCR, HMGCS2, HMGN1, HMGN1P32, HMGN4, HMOX2, HMX3, HNF4A-AS1, HNRNPC, HNRNPF, HNRNPH1,
HNRNPM, HNRNPR, HOMER1, HOOK2, HOXA13, HOXB3, HOXB9, HOXC6, HOXD3, HPN, HPS4, HPYR1, HRK, HSD11B1L, HSD17B11, HSD17B1P1, HSD17B3-AS1, HSD17B6, HSD17B7, HSH2D, HSP90B1, HSPA13, HSPA14, HSPA1A, HSPA1B,
HSPA1L, HSPA8, HSPA9, HSPB6, HSPBAP1, HSPBP1, HSPD1, HSPG2, HTD2, HTR1F, HTR5A, HTRA4, HYCC2, HYDIN, HYOU1, HYOU1-AS1, HYPK, IARS1, ICA1, ICE2, ID3, IDH1, IDH3A, IER5, IFI16,
IFNAR1, IFNGR2, IFRD1, IFT122, IFT46, IGF2BP2, IGF2BP3, IGF2R, IGHV1-3, IGHV3-57, IGKV2-4, IGLV2-8, IGLV3-10, IGLV3-7, IGLV6-57, IK, IKZF4, IL10RA, IL16, IL18RAP, IL1R2, IL20RB, IL21R, IL23A, IL36A,
IL40, IL5RA, IL6R, IL6ST, ILF2, ILF3, ILF3-DT, IMMT, IMP3, IMPDH2, INCENP, INE2, ING1, ING3, ING4, INHA, INHBE, INKA2, INPP4B, INPP5B, INPP5J, INSC, INSIG2, INSL6, INSYN2A,
INTS13, INTS14, INTS5, INTS6L, INTS6L-AS1, INTS9, INTU, IPCEF1, IPMK, IPO11, IPO7, IQCH-AS1, IQCM, IQCN, IQGAP1, IQSEC1, IRAG2, IRAK1BP1, IRAK3, IRAK4, IREB2, IRF2, IRF2-DT, ISG15, ISG20,
ISL2, IST1, ITFG2, ITGA11, ITGA5, ITGA6, ITGA9-AS1, ITGAV, ITGB1, ITGB2, ITGB3BP, ITGB5, ITGB7, ITIH4, ITK, ITM2C, ITPR1, ITPR2, ITPRIP, ITSN1, IVNS1ABP, IZUMO2, JADE1, JAG1, JAGN1,
JAK1, JARID2-AS1, JAZF1, JDP2, JMJD1C, JMY, JOSD1, JOSD2, JPX, JRKL, KANSL1L, KANSL2, KANSL3, KAT7, KATNB1, KBTBD3, KBTBD4, KBTBD6, KBTBD6-DT, KCNA7, KCNAB1-AS1, KCNC3, KCNIP2, KCNIP3, KCNMA1,
KCNMA1-AS1, KCNMB2, KCNMB3, KCNT2, KCP, KCTD13, KCTD15, KCTD16, KCTD20, KCTD6, KCTD8, KDM1B, KDM3A, KDM3B, KDM4C, KDM5A, KDM5C, KDM6B, KDSR, KEAP1, KHDRBS1, KIAA0232, KIAA0319, KIAA0319L, KIAA0408,
KIAA0586, KIAA1671, KIAA2013, KIF17, KIF1A, KIF23, KIF23-AS1, KIF2C, KIF5C, KIFC1, KLF13, KLF5, KLF7, KLHDC1, KLHDC10, KLHDC2, KLHDC4, KLHL12, KLHL20, KLHL24, KLKP1, KLRK1-AS1, KMT5A, KMT5B, KMT5C,
KNL1, KNSTRN, KNTC1, KPNA2, KPNB1, KRABD3, KRT17, KRT19P2, KRT222, KRT6A, KRT8P3, KRT8P5, KRTAP19-3, KRTAP2-4, KRTAP7-1, KSR1, KYAT1, L3MBTL2, LAIR1, LAMC3, LAMP3, LAMP5, LAMTOR5-AS1, LAP3, LAP3P2,
LARGE1, LARP1, LARS1, LARS2, LASP1, LCE2D, LCK, LCLAT1, LCOR, LDB3, LDLR, LDLRAD4, LERFS, LETM2, LGALS12, LGALS3BP, LGALS8, LGALS8-AS1, LGI1, LHFPL2, LIAS, LIFR, LIG3, LILRA1, LILRA2,
LIMA1, LIMS1, LIN37, LIN7C, LINC00240, LINC00365, LINC00424, LINC00466, LINC00504, LINC00539, LINC00607, LINC00624, LINC00632, LINC00642, LINC00656, LINC00668, LINC00687, LINC00698, LINC00705, LINC00710, LINC00861, LINC00862, LINC00906, LINC00911, LINC00958,
LINC00968, LINC01010, LINC01012, LINC01029, LINC01056, LINC01091, LINC01126, LINC01133, LINC01152, LINC01169, LINC01179, LINC01264, LINC01300, LINC01366, LINC01397, LINC01409, LINC01410, LINC01433, LINC01436, LINC01455, LINC01498, LINC01531, LINC01549, LINC01619, LINC01634,
LINC01646, LINC01686, LINC01748, LINC01762, LINC01827, LINC01844, LINC01852, LINC01919, LINC01929, LINC02101, LINC02124, LINC02150, LINC02202, LINC02209, LINC02218, LINC02293, LINC02349, LINC02383, LINC02444, LINC02476, LINC02491, LINC02569, LINC02608, LINC02613, LINC02615,
LINC02652, LINC02682, LINC02683, LINC02743, LINC02843, LINC02889, LINC02971, LINC02983, LINC02985, LINC02997, LINC03009, LINC03021, LINC03099, LINS1, LIPC, LIPT2-AS1, LITAFD, LMAN2L, LMF1, LMF2, LMNB1, LMNB1-DT, LMO3, LMO4, LMTK3,
LNC-LBCS, LNCATV, LNCSRLR, LNX2, LOC100130331, LOC100133252, LOC100287430, LOC100287498, LOC100287856, LOC100288637, LOC100419318, LOC100420096, LOC100420647, LOC100421775, LOC100506235, LOC100652758, LOC101060164, LOC101927020, LOC101927040, LOC101927143, LOC101927237, LOC101927413, LOC101927609, LOC101928053, LOC101928565,
LOC101928924, LOC101930276, LOC102546299, LOC105369167, LOC105369187, LOC105370792, LOC105371079, LOC105371773, LOC105373440, LOC105373496, LOC105374171, LOC105374593, LOC105375875, LOC105376944, LOC105377603, LOC105379311, LOC105379388, LOC107984948, LOC107986277, LOC107986375, LOC112268162, LOC124900175, LOC124900192, LOC124900197, LOC124900217,
LOC124900223, LOC124900245, LOC124900247, LOC124900275, LOC124900339, LOC124900409, LOC124900428, LOC124900433, LOC124900443, LOC124900453, LOC124900560, LOC124901020, LOC124901405, LOC124901524, LOC124902101, LOC124902280, LOC124902453, LOC124902769, LOC124902827, LOC124902888, LOC124903417, LOC124904478, LOC124904631, LOC124904669, LOC124904701,
LOC124904890, LOC124906209, LOC124906340, LOC284788, LOC392266, LOC401703, LOC643014, LOC644169, LOC791091, LONRF1, LONRF3, LOX, LPGAT1, LPGAT1-AS1, LPIN1, LPO, LRBA, LRBA-AS1, LRG1, LRIF1, LRIG2, LRIG3, LRP1, LRP10, LRP1B,
LRP2BP-AS1, LRPPRC, LRRC17, LRRC20, LRRC23, LRRC28, LRRC31, LRRC41, LRRC42, LRRC49, LRRC51, LRRC56, LRRC75B, LRRC77P, LRRIQ1, LRRK1, LRRN3, LRRTM4, LSAMP, LSG1, LSM12, LSM8, LSR, LTA4H, LTBP4,
LTBR, LTN1, LTO1, LUC7L2, LUNAR1, LURAP1, LURAP1L-AS1, LY96, LYPLAL1, LYPLAL1-DT, LYRM1, LYSMD1, LYSMD3, LYST, LZTFL1, MACF1, MAD2L1BP, MADCAM1, MAEL, MAFG, MAGI2, MAGOH, MAGOH-DT, MAGT1, MAIP1,
MAK16, MALAT1, MAN1B1-DT, MAN1C1, MANF, MANSC1, MAP1B, MAP2, MAP2K5, MAP2K6, MAP2K7, MAP3K12, MAP3K7, MAP4, MAP4K2, MAPK10, MAPK14, MAPK4, MAPK6, MAPK8IP2, MAPK9, MAPK9-DT, MARCHF1, MARCHF2, MARCHF6,
MARF1, MARK4, MARS1, MARS2, MASP1, MAST3, MAST4, MASTL, MAT2B, MATCAP2, MATN1-AS1, MAX, MBD6, MBIP, MBLAC2, MBNL2, MBOAT2, MBTD1, MCF2L, MCF2L2, MCM10, MCPH1, MCRIP2P2, MCTS1, MDC1,
MDH1, MDM2, MDM4, MDP1, MECOM, MED13L, MED15, MED26, MED29, MED4, MED7, MED8, MEF2A, MEF2C, MEG3, MEGF11, MEGF8, MEIKIN, MEIS2, MET, Metazoa_SRP, METTL16, METTL25, METTL4, METTL8,
MFAP4, MFF, MFHAS1, MFSD12, MFSD6, MGME1, MIA2-AS1, MIB1, MICAL2, MICAL3, MICALL1, MICOS13, MID1IP1, MIDEAS, MIEF1, MIEN1, MIER1, MIIP, MILIP, MILR1, MIMS1, MIPOL1, MIR100HG, MIR128-1, MIR1289-2,
MIR138-2, MIR191, MIR1915, MIR194-1, MIR202HG, MIR2113, MIR300, MIR3178, MIR34AHG, MIR3611, MIR3649, MIR3681HG, MIR378A, MIR378F, MIR3913-1, MIR3926-2, MIR3929, MIR4435-2HG, MIR4458HG, MIR4466, MIR4472-2, MIR4479, MIR4482, MIR4493, MIR449C,
MIR4512, MIR4650-1, MIR4729, MIR4766, MIR4797, MIR489, MIR4999, MIR5087, MIR5188, MIR5191, MIR548AL, MIR548H2, MIR5696, MIR5697, MIR592, MIR6077, MIR616, MIR626, MIR6892, MIR7-3, MIR7-3HG, MIR7160, MIR759, MIR766, MIR7848,
MIR8083, MIR8087, MIR99AHG, MISP3, MITF, MKLN1, MKNK2, MLF2, MLH1, MLH3, MLLT10, MLLT3, MLST8, MMACHC, MMP19, MMS19, MNT, MOCS3, MOGS, MOK, MON1A, MON1B, MON2-AS1, MORC2, MORF4L1,
MORF4L2, MORN1, MOSPD2, MOSPD3, MPDZ, MPG, MPHOSPH9, MPP1, MPP2, MRGPRX6P, MROH1, MROH2A, MROH6, MRPL11, MRPL27, MRPL35, MRPL45, MRPL50, MRPL52, MRPL53, MRPL54, MRPL55, MRPL58, MRPS15, MRPS18B,
MRPS30, MRPS30-DT, MRTFA, MS4A3, MS4A6A, MSANTD2, MSL1, MSL2, MSR1, MST1R, MT-ATP6, MT-ATP8, MT-CO1, MT-CO2, MT-CO3, MT-CYB, MT-ND1, MT-ND3, MT-ND4L, MT-ND6, MT-RNR1, MT-RNR2, MT-TA, MT-TC, MT-TD,
MT-TE, MT-TF, MT-TG, MT-TK, MT-TL1, MT-TN, MT-TP, MT-TQ, MT-TR, MT-TS1, MT-TT, MT-TV, MT-TW, MT-TY, MTCL2, MTCO1P11, MTCO1P40, MTCO3P12, MTCYBP9, MTERF4, MTF1, MTFR2, MTHFD1L, MTIF3, MTMR14,
MTMR4, MTND1P27, MTND2P26, MTND2P27, MTND2P30, MTND2P38, MTND3P6, MTND4P26, MTND5P11, MTND5P31, MTND6P9, MTO1, MTPAP, MTREX, MTRF1LP1, MTRFR, MTRR, MTSS1, MTTP, MTUS1, MUC17, MUS81, MVB12A, MXD1, MXRA7,
MYB, MYBL1, MYCBP2, MYCBPAP, MYCL-AS1, MYH10, MYH4, MYL12-AS1, MYL12B, MYL6, MYL6B-AS1, MYO18B, MYO19, MYO1D, MYO3B-AS1, MYO5A, MYO9A, MYOC, MYOZ2, N4BP1, N4BP2L1, N4BP2L2, NAA15, NAALAD2, NACA,
NADK2, NAE1, NAIF1, NALF1, NAP1L1, NAP1L4, NARS1, NARS2, NAT10, NAV2, NAV3, NBAS, NBEAL1, NBPF1, NBPF25P, NBR1, NBR2, NCAPG, NCAPH2, NCBP1, NCOA7, NCOA7-AS1, NDC80, NDUFA1, NDUFA11,
NDUFA2, NDUFA6-DT, NDUFA9, NDUFAB1, NDUFAF2, NDUFAF3, NDUFB3, NDUFB6, NDUFS2, NDUFS3, NDUFS4, NDUFS7, NEAT1, NEB, NECAP1, NECTIN1, NEDD4L, NEK10, NEK11, NELL1, NEMF, NEO1, NETO2, NEURL4, NF1,
NFATC1, NFATC2IP, NFE2L1, NFE2L2, NFE4, NFIA, NFIA-AS1, NFIB, NFIL3, NFKB2, NFKBIA, NFKBIL1, NFKBIZ, NFU1, NFX1, NFXL1, NGLY1, NGRN, NHEJ1, NHSL1, NIBAN1, NICN1, NID2, NIF3L1, NIFK,
NIPA2, NISCH, NIT1, NKAP, NKTR, NKX6-1, NLK, NLN, NLRC4, NLRP1, NLRP12, NLRP2, NME2, NME7, NMT1, NNMT, NOD1, NOG, NOL11, NOLC1, NONO, NOP2, NOSIP, NPAS3, NPBWR1,
NPFFR2, NPHS2, NPIPB8, NPL, NPPC, NPW, NQO2, NQO2-AS1, NR1D2, NR1H2, NR2F2, NR2F6, NR4A1, NR4A2, NRAL, NRBP1, NRG4, NRXN1, NRXN3, NSA2, NSD3, NSMAF, NSMCE2, NSMCE3, NSMF,
NSRP1, NSUN2, NSUN4, NSUN6, NSUN7, NT5C2, NT5C3A, NT5C3B, NTHL1, NTNG1, NUB1, NUBP1, NUBPL, NUCB2, NUDCD1, NUDCD3, NUDT18, NUDT21, NUMA1, NUP153, NUP155, NUP205, NUP210, NUP214, NUP35,
NUP43, NUP58, NUP85, NUP93, NUP98, NUPR1, NVL, NXF1, NXPE3, NXPH3, OAT, OAZ1, OBSL1, OCEL1, OCIAD1, ODAD4, OFD1, OGDH, OGFOD2, OGFRL1, OGT, OIP5-AS1, OLAH, OLIG2, OMA1,
OPA1, OPALIN, OPLAH, OPN5, OR10K2, OR10S1, OR2L5, OR2T33, OR4C4P, OR4K5, OR51B6, OR51E2, OR5BH1P, OR5K1, OR7E102P, OR7E12P, OR7E158P, OR7E162P, OR7E21P, OR7E35P, OR7E55P, OR7E59P, ORC1, ORC6, ORMDL1,
ORMDL1P1, ORMDL2, OSBP, OSBPL10, OSBPL7, OSBPL9, OSCAR, OSER1, OSER1-DT, OSGEP, OSGEPL1, OSGEPL1-AS1, OSGIN2, OSTN, OTOL1, OTP, OTUD4, OTUD5, OTULIN, OXNAD1, OXR1, P2RY8, P4HB, P4HTM, PABIR3,
PABPC4L, PACRG, PACSIN2, PAF1, PAFAH2, PAK1, PAK3, PALLD, PALMD, PAM, PAOX, PAPOLA, PAQR4, PARAIL, PARD6A, PARD6B, PARL, PARN, PARP12, PARP15, PARP2, PATJ, PATL2, PAWR, PAX6,
PAX8-AS1, PBK, PBRM1, PCBD2, PCBP1-AS1, PCBP2, PCBP3, PCBP4, PCCA, PCCB, PCDH10-DT, PCDH18, PCDHA5, PCDHB15, PCED1B-AS1, PCF11, PCGF1, PCGF3, PCGF6, PCK1, PCK2, PCNP, PCNX1, PCSK4, PCSK6,
PCYOX1L, PDAP1, PDCD11, PDCD4, PDE11A, PDE4C, PDE4D, PDE5A, PDE6D, PDE7B-AS1, PDGFB, PDGFRB, PDHA1, PDHA1P1, PDHX, PDK1, PDP2, PDXDC1, PDXDC2P, PDXDC2P-NPIPB14P, PDZRN3, PEA15, PEAK1, PEF1, PEG10,
PER1, PER2, PEX13, PEX16, PEX3, PFAS, PFDN1, PFDN2, PFDN6, PFKFB2, PFKM, PGAP1, PGAP2, PGAP4, PGBD2, PGBD3P2, PGBD5, PGC, PGGT1B, PGK1, PGM2L1, PHB2, PHC1, PHC3, PHF20,
PHF20L1, PHF8, PHIP, PHLDB1, PHLPP1, PHPT1, PHTF2, PHYHD1, PHYHIP, PHYKPL, PI4K2A, PIBF1, PICALM, PIERCE2, PIGB, PIGN, PIGU, PIGZ, PIK3AP1, PIK3R1, PIKFYVE, PILRA, PIP4K2B, PIP5KL1, PIRT,
PISD, PITHD1, PITPNA, PITPNB, PITRM1, PJA1, PKD1L2, PKD2, PKN1, PKNOX2, PLA2G2C, PLA2G6, PLAC1, PLAC8, PLAG1, PLCE1, PLCL1, PLCL2, PLCXD1, PLD2, PLD3, PLD5, PLEKHA4, PLEKHG1, PLEKHG2,
PLEKHH3, PLEKHO1, PLIN3, PLK1, PLK3, PLK4, PLK5, PLOD2, PLPP1, PLRG1, PLSCR5, PLSCR5-AS1, PLTP, PLXNA1, PLXNB3, PLXND1, PML, PMM1, PMPCB, PMS2P3, PNCK, PNKP, PNN, PNPLA1, PNPLA7,
PNRC1, PNRC2, POC1A, POGZ, POLB, POLD3, POLDIP3, POLE4, POLG2, POLI, POLK, POLM, POLR2M, POM121, POMK, POR, POU5F1P6, POU6F2, PPA2, PPARGC1A, PPCS, PPFIA3, PPFIBP1, PPIAP30, PPIAP52,
PPID, PPIG, PPIL3, PPIL4, PPM1A, PPP1CB, PPP1CC, PPP1R10, PPP1R12A, PPP1R12B, PPP1R13B, PPP1R15B, PPP1R36, PPP2CB, PPP2R1A, PPP2R2B-IT1, PPP2R5A, PPP2R5B, PPP4R3B, PPP4R4, PPP5C, PPP6R1, PPWD1, PRB4, PRCC,
PRCP, PRDM15, PRDX1, PRDX3, PRDX4, PRDX6-AS1, PRECSIT, PREP, PREPL, PREX1, PRICKLE1, PRIM1, PRIMPOL, PRKAB1, PRKAB1-AS1, PRKAG1, PRKAG2, PRKCH, PRKD2, PRKD3, PRKG1, PRKN, PRLR, PRMT1, PRMT3,
PRMT9, PRNP, PRO1804, PROP1, PROSER2, PROSER3, PRPF38A, PRPF38AP2, PRPF8, PRR13, PRR14, PRR14L, PRR16, PRR19, PRR29, PRR29-AS1, PRR3, PRRC2A, PRRG1, PRRG2, PRSS1, PRSS16, PRSS2, PRSS3, PRSS3P1,
PRTFDC1, PRTG, PSAT1, PSD3, PSENEN, PSIP1, PSMA1, PSMA4, PSMB3, PSMB5, PSMC1P10, PSMD4, PSMD7, PSMD8, PSMD9, PSME2P3, PSME4, PSRC1, PTCH1, PTEN, PTGES3, PTGFRN, PTGS2, PTHLH, PTK2B,
PTOV1, PTP4A2, PTPA, PTPDC1, PTPN12, PTPN13, PTPN2, PTPN22, PTPRH, PTPRK, PTPRQ, PTTG1IP, PTTG1IP2, PUF60, PUS10, PUS7L, PYCR1, PYCR2, PYCR3, QPCTL, QPRT, QTMAN, R3HDM1, RAB10, RAB11AP2,
RAB11B, RAB1A, RAB2A, RAB30, RAB30-DT, RAB37, RAB4A-AS1, RAB7A, RABEPK, RABGAP1L, RABGEF1, RAC1, RACK1, RAD17, RAD18, RAD21L1, RAD23A, RAD23B, RAD51C, RAD54B, RADIL, RAET1E-AS1, RALGAPA1, RAN, RAPH1,
RARG, RASGRP2, RASSF3, RASSF4, RBBP5, RBBP8, RBFOX2, RBL1, RBM22, RBM3, RBM33, RBM39, RBM42, RBM47, RBM5, RBP4, RBPJ, RBPMS, RBPMS-AS1, RC3H2, RCAN3, RCC1, RCC1L, RCCD1, RCE1,
RCHY1, RDH11, RECQL5, REEP4, REEP6, RELCH, REPS1, RERE, REST, RETREG2, REV3L, REXO2, REXO4, RFFL, RFTN1, RFX1, RFX2, RFX4, RFX6, RGL1, RGS17, RGS20, RGS21, RHAG, RHBDF1,
RHEB, RHOBTB3, RHOD, RHOQ, RIBC1, RIBC2, RILPL2, RIMKLB, RIOX1, RIOX2, RIPK2, RLBP1, RMC1, RMDN3, RMND1, RMND5A, RMP64, RMST, RN7SKP114, RN7SKP235, RN7SKP241, RN7SKP50, RN7SKP6, RN7SKP68, RN7SL134P,
RN7SL148P, RN7SL165P, RN7SL2, RN7SL271P, RN7SL290P, RN7SL3, RN7SL304P, RN7SL36P, RN7SL411P, RN7SL432P, RN7SL473P, RN7SL483P, RN7SL508P, RN7SL542P, RN7SL580P, RN7SL643P, RN7SL652P, RN7SL672P, RN7SL743P, RN7SL774P, RN7SL808P, RN7SL831P, RN7SL863P, RNA5SP144, RNA5SP146,
RNA5SP186, RNA5SP202, RNA5SP220, RNA5SP227, RNA5SP240, RNA5SP324, RNA5SP326, RNA5SP426, RNA5SP429, RNA5SP441, RNA5SP501, RNA5SP60, RNA5SP68, RNA5SP88, RNA5SP96, RNASEH1, RND1, RND2, RNF113A, RNF114, RNF126, RNF126P1, RNF13, RNF14, RNF145,
RNF149, RNF183, RNF19A, RNF214, RNF41, RNF43, RNGTT, RNH1, RNMT, RNPS1, RNU1-38P, RNU1-44P, RNU1-55P, RNU2-6P, RNU4-49P, RNU4-69P, RNU4-73P, RNU4-90P, RNU5A-3P, RNU5E-1, RNU6-1013P, RNU6-1023P, RNU6-1039P, RNU6-1110P, RNU6-1121P,
RNU6-1131P, RNU6-1148P, RNU6-1160P, RNU6-1170P, RNU6-1191P, RNU6-1216P, RNU6-1219P, RNU6-136P, RNU6-165P, RNU6-211P, RNU6-213P, RNU6-281P, RNU6-294P, RNU6-300P, RNU6-334P, RNU6-335P, RNU6-338P, RNU6-348P, RNU6-418P, RNU6-466P, RNU6-471P, RNU6-486P, RNU6-517P, RNU6-523P, RNU6-544P,
RNU6-621P, RNU6-635P, RNU6-757P, RNU6-763P, RNU6-800P, RNU6-833P, RNU6-859P, RNU6-862P, RNU6-925P, RNU6-929P, RNU6-992P, RNU6ATAC12P, RNU6ATAC40P, RNU7-119P, RNU7-130P, RNU7-193P, RNU7-200P, RNVU1-19, RNVU1-21, RNVU1-26, RNVU1-28, RNVU1-3, RNY1, RNY1P10, RNY3P13,
RNY3P16, RO60, ROCK1P1, ROGDI, ROM1, ROR1, RORA-AS2, RP9, RPA3, RPAP1, RPAP3, RPF2, RPGR, RPH3A, RPL12P12, RPL13A, RPL13AP12, RPL13AP21, RPL17P20, RPL17P28, RPL17P30, RPL21, RPL21P28, RPL21P88, RPL21P9,
RPL22L1, RPL23, RPL23AP11, RPL23AP79, RPL24, RPL24P5, RPL26P28, RPL27P4, RPL29P34, RPL31, RPL31P27, RPL31P43, RPL31P9, RPL32, RPL34, RPL34-DT, RPL35AP17, RPL36, RPL36A, RPL36A-HNRNPH2, RPL36P10, RPL37, RPL39, RPL41, RPL5P31,
RPL6, RPL6P23, RPL7AP31, RPL7AP82, RPL7P17, RPL7P44, RPL7P61, RPL9, RPL9P25, RPL9P27, RPLP0, RPLP1, RPP14, RPPH1, RPRD2, RPS10, RPS10-NUDT3, RPS10P6, RPS13, RPS15P1, RPS16P8, RPS17P1, RPS20, RPS20P33, RPS27,
RPS27AP4, RPS29P33, RPS2P33, RPS2P37, RPS2P6, RPS3AP44, RPS4XP16, RPS4XP19, RPS6KB2, RPS6P17, RPS8, RPS9, RPSA, RPSAP18, RPSAP31, RPSAP65, RPTOR, RRAGA, RRAGB, RRAS2, RRBP1, RRM2B, RRN3, RRN3P1, RRP12,
RSBN1L, RSL24D1, RSPO2, RSRC2, RSU1, RTBDN, RTF1, RTL8A, RTN4, RTP1, RTP3, RTRAF, RUBCNL, RUNX1T1, RUNX2, RUVBL2, RXFP4, RYR2, RYR3, S100A14, S100P, S100PBP, S100Z, SAAL1, SACK1A,
SACM1L, SAG, SAMD14, SAMD4A, SAP18, SAP30BP, SART1, SASS6, SAV1, SBF2, SBF2-AS1, SBNO2, SCAF1, SCAF11, SCAF8, SCARNA2, SCAT2, SCG5, SCIN, SCLT1, SCMH1, SCN3A, SCN3B, SCN4A, SCN8A,
SCNN1B, SCPEP1, SCRT1, SCUBE2, SCYL2, SDCBP2, SDCBP2-AS1, SDHAF3, SDHAP2, SDHB, SEC11A, SEC13, SEC14L1, SEC23A, SEC24B, SEC24C, SEC24D, SEC61A1, SECISBP2L, SEH1L, SELENOH, SEMG1, SENP1, SENP5, SENP6,
SENP8, SEPHS1, SEPTIN1, SEPTIN12, SEPTIN2, SEPTIN7P1, SEPTIN7P9, SEPTIN9, SERAC1, SERINC3, SERINC4, SERPINB6, SERPINB8, SERPINC1, SERPINF1, SESN2, SESN3, SET, SETD2, SETD4, SETD5, SETD9, SETMAR, SEZ6, SF1,
SF3A3P1, SF3B3, SF3B5, SFSWAP, SGMS1, SGMS2, SGO2, SGTA, SH2B1, SH2B3, SH2D3C, SH2D6, SH3BP2, SH3GL3, SH3GLB1, SH3GLB2, SH3TC1, SHC4, SHISA5, SHLD2, SHMT2, SHOC2, SHPRH, SHROOM3, SIAH1,
SIK3, SIN3A, SINHCAF, SIPA1L1, SIPA1L1-AS1, SIRLNT, SIRT1, SIRT2, SIRT4, SIVA1, SIX4, SIX5, SKA1, SKAP1, SKIC3, SKIDA1, SKOR1-AS1, SLAIN2, SLC10A5, SLC11A2, SLC12A8, SLC15A2, SLC16A1, SLC18B1, SLC19A2,
SLC1A1, SLC1A2, SLC1A3, SLC1A4, SLC1A5, SLC1A6, SLC20A2, SLC22A11, SLC22A17, SLC22A23, SLC22A4, SLC25A12, SLC25A15, SLC25A25, SLC25A36, SLC25A37, SLC25A4, SLC25A40, SLC25A44, SLC26A4, SLC2A1, SLC2A1-DT, SLC2A2, SLC2A9, SLC30A9,
SLC31A1, SLC33A1, SLC35A1, SLC35A5, SLC35F3, SLC35F5, SLC36A3, SLC37A3, SLC38A1, SLC38A2, SLC38A3, SLC38A5, SLC38A7, SLC38A8, SLC39A11, SLC39A9, SLC3A2, SLC44A3, SLC45A4, SLC49A4, SLC4A1AP, SLC67A1, SLC6A16, SLC6A9, SLC7A1,
SLC7A11, SLC7A6OS, SLC7A7, SLC9A1, SLC9A6, SLC9B1, SLC9C1, SLCO5A1, SLF2, SLIRP, SLK, SLTM, SMAD1, SMAD1-AS2, SMAD3, SMAD6, SMAP2, SMARCA2, SMARCAD1, SMARCAD1-DT, SMARCD1, SMARCD2, SMARCE1P3, SMC1A, SMC4,
SMC5, SMC6, SMCHD1, SMCO4, SMG1P7, SMG6, SMG7, SMG7-AS1, SMIM14, SMIM14-DT, SMIM18, SMIM20, SMPDL3B, SMYD3, SNAI3-AS1, SNAP25-AS1, SNAPC5, SNCG, SND1, SNHG1, SNHG15, SNHG16, SNHG17, SNHG33, SNHG35,
SNHG5, SNORA16B, SNORA21, SNORA41B, SNORA6, SNORA62, SNORA65, SNORA80D, SNORD114-1, SNORD114-6, SNORD114-9, SNORD13P1, SNORD19, SNORD25, SNORD26, SNORD38A, SNORD38B, SNORD3J, SNORD45B, SNORD49A, SNORD50B, SNORD54, SNORD65, SNORD95, SNPH,
SNRK, SNRPA, SNRPG, SNTA1, SNX10, SNX13, SNX14, SNX16, SNX17, SNX18, SNX2, SNX21, SNX27, SNX3, SOCS2, SOCS4, SOCS7, SOD1, SOD1P2, SORBS1, SORBS2-AS1, SOS1, SOX2-OT, SOX5-AS1, SOX6,
SPAG1, SPAG4, SPAG6, SPAG9, SPAM1, SPARCL1, SPART, SPART-AS1, SPATA1, SPATA17, SPATA2, SPATA24, SPATA31G1, SPEG, SPHK2, SPIDR, SPIRE1, SPMIP2, SPPL2A, SPRED1, SPRED2, SPRR2D, SPRY1, SPRY2, SPRY3,
SPRY4, SPRYD4, SPTA1, SPTBN2, SPX, SQOR, SRCIN1, SRD5A3, SRD5A3-AS1, SREBF1, SREBF2, SREK1IP1, SRP72P2, SRPK3, SRRM1, SRRM2, SRRM2-AS1, SRRM3, SRSF7, SRSF8, SSBP1, SSH1, SSR4P1, ST13, ST18,
ST3GAL3, ST3GAL5, ST7-AS1, ST7-AS2, ST7-OT4, ST8SIA6-AS1, STAG3L1, STAG3L3, STAM, STAR, STARD10, STARD7, STAT1, STAT3, STAT4-AS1, STAT6, STAU2-AS1, STC2, STEEP1, STIM2, STIM2-AS1, STK33, STK40, STOX2, STPG1,
STPG2-AS1, STRIP1, STRIT1, STS, STUM, STX12, STX4, STX8, STXBP5-AS1, STYXL2, SUB1, SUCLA2, SUCO, SULT1E1, SULT2B1, SULT6B1, SUMF2, SUMO1, SUN1, SUN3, SUPT16H, SUPT16HP1, SUPT3H, SUPT4H1, SUPT5H,
SUPT7L, SUPV3L1, SUZ12, SV2B, SYBU, SYCE3, SYCP1, SYCP2, SYF2, SYMPK, SYNCRIP, SYNE1, SYNPO2, SYNPO2L-AS1, SYNRG, SYT5, SYTL1, SYVN1, SZT2, TAAR1, TAAR2, TAAR3P, TAC1, TAC4, TACC1,
TACC2, TADA1, TADA2A, TAF1, TAF11, TAF12, TAF15, TAF1D, TAF3, TAF5, TAF8, TAF9, TAFA1, TAL1, TANK, TAPT1, TARBP2, TARS1, TAS2R2, TAS2R38, TAS2R42, TASOR, TAX1BP1, TBC1D1, TBC1D10A,
TBC1D13, TBC1D14, TBC1D16, TBC1D17, TBC1D19, TBC1D25, TBCA, TBCC, TBCCD1, TBL1X, TBXA2R, TCAIM, TCAM1P, TCEA1, TCEANC, TCF12, TCF19, TCF23, TCF3, TCF4, TCF7L2, TCHHL1, TCN1, TCOF1, TCP10L,
TCTN3, TDO2, TDP2, TDRG1, TDRKH, TEAD1-AS1, TEKT5, TENM2, TENT2, TENT5D, TEP1, TESMIN, TEX10, TEX11, TEX12, TEX22, TEX41, TEX9, TFAP2A, TFAP2E-AS1, TFAP4, TFB1M, TFRC, TGFBI, TGIF1,
TGM1, THADA, THAP2, THBS3-AS1, THOC1, THOC5, THRAP3, THSD4, THUMPD3, TICAM1, TIGD2, TIMM10, TIMM13, TIMM22, TIMM29, TIMM44, TIMM9, TIPARP, TIPRL, TJP1, TKT, TLCD2, TLCD3B, TM2D1, TM2D2,
TM2D3, TM7SF3, TM9SF4, TMBIM6, TMC5, TMCO1, TMCO6, TMED10, TMED7, TMED7-TICAM2, TMEM106B, TMEM109, TMEM109-DT, TMEM114, TMEM120B, TMEM127, TMEM144, TMEM14B, TMEM14C, TMEM150B, TMEM154, TMEM161B-DT, TMEM182, TMEM184C, TMEM201,
TMEM207, TMEM209, TMEM216, TMEM222, TMEM234, TMEM245, TMEM259, TMEM260, TMEM263, TMEM268, TMEM33, TMEM41B, TMEM59, TMEM59L, TMEM63C, TMEM68, TMEM8B, TMEM9, TMF1, TMIGD2, TMOD3, TMOD4, TMPO, TMPO-AS1, TMPPE,
TMPRSS3, TMSB4X, TMSB4XP3, TMX2, TMX2-CTNND1, TMX3, TMX4, TNC, TNFAIP3, TNFRSF10B, TNFRSF13C, TNFRSF1A, TNFSF18, TNIK, TNIP1, TNKS, TNPO1, TNPO2, TNPO3, TNRC6A, TNS4, TOMM20, TOMM6P1, TOP1MT, TOPBP1,
TOR1AIP1, TOR1AIP2, TP53, TPD52L2, TPH1, TPH2, TPI1P2, TPRXL, TPT1, TRA2A, TRAC, TRAF2, TRAF3IP2-AS1, TRAJ10, TRAJ13, TRAJ58, TRAPPC12, TRAPPC13, TRAPPC2, TRAPPC2B, TRAPPC6A, TRAPPC6B, TRAPPC9, TRAV12-2, TRAV30,
TRAV9-2, TRBV21-1, TRBV8-1, TRD-AS1, TRIB1, TRIB3, TRIM17, TRIM2, TRIM27, TRIM3, TRIM33, TRIM35, TRIM36, TRIM39, TRIM56, TRIM6, TRIM6-TRIM34, TRIML2, TRMO, TRMT1, TRMT10A, TRMT10BP1, TRMT11, TRMT112, TRMT1L,
TRMT44, TRMT61B, TRPA1, TRPC4AP, TRPM7, TRPM8, TRPS1, TRPV3, TRUB1, TRUB2, TSC1, TSC2, TSC22D2, TSEN15, TSFM, TSGA10, TSLIG2, TSN, TSPAN1, TSPAN17, TSPAN19, TSPAN31, TSPAN5, TSPYL1, TSPYL2,
TSPYL4, TSSC2, TSTD2, TTC13, TTC17, TTC21B, TTC3, TTC39A, TTC39C-AS1, TTC41P, TTC7B-AS1, TTF1, TTI2, TTLL4, TTLL8, TTYH3, TUBA1A, TUBA4A, TUBB2B, TUBGCP3, TUBGCP4, TUFMP1, TUG1, TVP23A, TVP23B,
TXNDC12, TXNL4A, TXNRD1, TXNRD2, TYW3, U2AF1L4, U2SURP, U2SURP-AS1, U62317.1, U8, UACA, UBA7, UBAP1, UBAP1L, UBAP2, UBASH3A, UBB, UBC, UBE2B, UBE2D2, UBE2D3, UBE2E3, UBE2H, UBE2J1, UBE2Q2P13,
UBE2T, UBE2V1P10, UBE2V2, UBE2Z, UBE4A, UBN2, UBP1, UBQLN1, UBQLN1-AS1, UBR4, UBXN11, UCA1, UCHL1, UCHL3, UCHL5, UFC1, UFL1, UGDH, UGT1A12P, UGT1A9, UGT2B4, UHRF2, ULBP1, UNC13D, UNK,
UQCR11, UQCRB, UQCRB-AS1, UQCRFS1-DT, URB1, URGCP, USP10, USP20, USP22, USP28, USP3, USP32, USP32P1, USP34, USP36, USP38, USP39, USP40, USP45, USP48, USP49, USP54, USP7, USP8, USPL1,
UST, UTP18, UTP23, UTP25, UTP4, UTP6, UXT, VAC14, VAMP7, VARS1, VASH2, VAT1, VAV3, VBP1, VDAC2, VEGFA, VEPH1, VEZF1, VGLL4, VHL, VIM, VIT, VLDLR, VLDLR-AS1, VMAC,
VN1R1, VN1R108P, VOPP1, VPS11, VPS13C, VPS26A, VPS29, VPS36, VPS37B, VPS45, VPS4B, VPS54, VSIG10, VTA1, VWA8, VWA8-AS1, VWF, WAC, WARS1, WASHC3, WASHC4, WASHC5, WDCP, WDFY3, WDFY3-AS2,
WDHD1, WDPCP, WDR11, WDR13, WDR20, WDR25, WDR36, WDR4, WDR41, WDR43, WDR44, WDR45, WDR46, WDR48, WDR6, WDR64, WDR74, WDR76, WDR82, WDR87BP, WEE1, WEE2-AS1, WHAMM, WHR1, WIPF1,
WRAP53, WRNIP1, WT1, WWTR1, WWTR1-AS1, XIST, XPC, XPNPEP1, XPO6, XPOT, XRCC4, XRN1, XRN2, XXYLT1-AS2, YAP1, YARS1, YBX3, YES1, YIF1B, YIPF2, YIPF4, YME1L1, YTHDF1, YWHAZ, Y_RNA,
Z98884.1, ZAR1L, ZBED3, ZBED3-AS1, ZBED5-AS1, ZBTB10, ZBTB11, ZBTB18, ZBTB20, ZBTB20-AS5, ZBTB21, ZBTB35, ZBTB38, ZBTB4, ZBTB43, ZBTB44, ZBTB45, ZBTB5, ZC3H12C, ZC3H13, ZC3H14, ZC3H4, ZC3HAV1, ZCCHC2, ZCCHC24,
ZCCHC8, ZCCHC9, ZDHHC11, ZDHHC16, ZDHHC17, ZDHHC4, ZEB1, ZEB2, ZFC3H1, ZFHX2, ZFHX4, ZFHX4-AS1, ZFP36, ZFP36L1, ZFP36L2, ZFP90, ZFR, ZFYVE1, ZHX3, ZKSCAN8, ZMAT1, ZMAT2, ZMPSTE24, ZMYM3, ZMYM5,
ZMYND12, ZMYND8, ZNF114, ZNF14, ZNF143, ZNF143-AS1, ZNF146, ZNF155, ZNF16, ZNF181, ZNF189, ZNF213, ZNF213-AS1, ZNF217, ZNF22-AS1, ZNF221, ZNF222, ZNF230, ZNF230-DT, ZNF254, ZNF267, ZNF268, ZNF274, ZNF311, ZNF320,
ZNF334, ZNF335, ZNF354B, ZNF385B, ZNF385D, ZNF391, ZNF408, ZNF414, ZNF460, ZNF462, ZNF486, ZNF507, ZNF510, ZNF516-AS1, ZNF528, ZNF532, ZNF534, ZNF540, ZNF546, ZNF547, ZNF565, ZNF566, ZNF566-AS1, ZNF57, ZNF571,
ZNF577, ZNF582-DT, ZNF587, ZNF611, ZNF638, ZNF641, ZNF649-AS1, ZNF674, ZNF674-AS1, ZNF682, ZNF687, ZNF70, ZNF711, ZNF721, ZNF726, ZNF736, ZNF766, ZNF767P, ZNF77, ZNF778, ZNF780B, ZNF808, ZNF821, ZNF890P, ZNF892,
ZNG1E, ZNHIT2, ZP1, ZRANB3, ZSCAN16, ZSCAN20, ZSCAN5A, ZSCAN5B, ZSCAN5DP, ZSCAN9, ZW10, ZYG11B, ZYX
